Organism: Homo sapiens
Source: Enrichr library PFOCR Pathways 2023
Set type: genes read from a pathway figure of a published paper
Resource: https://pfocr.wikipathways.org/

Genes (9):
RAN ELF2 KLHL27 ELF3 PC NUP155 PLD6 PCX EIF4A3

Gene list: PMC6323179 F6
Study: PMC6323179
